Organism: Danio rerio
Source: ZFIN single-gene phenotypes, by affected structure or process
Aspect: biological process

Genes whose perturbation gives this phenotype (26):
- pparab (peroxisome proliferator-activated receptor alpha b): (decreased rate) pparab<ecn4/ecn4> ZDB-PUB-200728-21
- ttc19 (tetratricopeptide repeat domain 19): (decreased occurrence) WT + MO1-ttc19 ZDB-PUB-190822-12
- taf1 (TAF1 RNA polymerase II, TATA box binding protein (TBP)-associated factor): (decreased rate) taf1<stl456/stl456> ZDB-PUB-231002-109
- cyp17a1 (cytochrome P450 family 17 subfamily A member 1): (increased rate) cyp17a1<ihb144/ihb144> ZDB-PUB-190627-11
- polg (polymerase (DNA directed), gamma): (decreased occurrence) polg<sa9574/sa9574> ZDB-PUB-210121-11
- ppargc1b (peroxisome proliferator-activated receptor gamma, coactivator 1 beta): (increased occurrence) WT + MO1-ppargc1b ZDB-PUB-190422-21
- nr4a2a (nuclear receptor subfamily 4, group A, member 2a): (increased occurrence) nr4a2a<ot511/ot511> ZDB-PUB-241014-1
- trap1 (TNF receptor-associated protein 1): (increased rate) trap1<zf3519/zf3519> (TU) ZDB-PUB-210504-5
- bcs1l (BCS1 ubiquinol-cytochrome c reductase complex chaperone): (decreased occurrence) WT + MO1-bcs1l ZDB-PUB-190822-12
- chchd4a (coiled-coil-helix-coiled-coil-helix domain containing 4a): (process quality) chchd4a<bns292/bns292> (AB) ZDB-PUB-181127-22
- mmut (methylmalonyl CoA mutase): (decreased process quality) mmut<zh602/zh602> (TL, TU) ZDB-PUB-200225-3
- mpc1 (mitochondrial pyruvate carrier 1): (decreased rate) TU + MO1-mpc1 ZDB-PUB-170412-6
- polg2 (polymerase (DNA directed), gamma 2, accessory subunit): (decreased occurrence) polg2<ia304/ia304> ZDB-PUB-240421-1
- apc (APC regulator of WNT signaling pathway): (decreased rate) TU + MO3-apc ZDB-PUB-170412-6; (decreased rate) apc<hu745/hu745> ZDB-PUB-170412-6
- scn1lab (sodium channel, voltage-gated, type I like, alpha b): (decreased rate) scn1lab<s552/s552> ZDB-PUB-160412-1
- ppargc1a (peroxisome proliferator-activated receptor gamma, coactivator 1 alpha): (increased occurrence) WT + MO6-ppargc1a ZDB-PUB-190422-21; (increased rate) ppargc1a<zf3722/zf3722> ZDB-PUB-220608-6; (increased rate) ppargc1a<zf3724/zf3724> ZDB-PUB-220608-6; 1 more
- pomca (proopiomelanocortin a): (rate) pomca<ihb410/ihb410> ZDB-PUB-190627-11; (rate) pomca<ihb408/ihb408> ZDB-PUB-190627-11; (decreased rate) pomca<ihb408/ihb408> ZDB-PUB-190627-11
- etfdh (electron transfer flavoprotein dehydrogenase): (decreased rate) etfdh<p6di/p6di> ZDB-PUB-091221-31
- nr4a2b (nuclear receptor subfamily 4, group A, member 2b): (increased occurrence) nr4a2b<ot512/ot512> ZDB-PUB-241014-1
- sucla2 (succinate-CoA ligase ADP-forming subunit beta): (decreased occurrence) sucla2<nei010/nei010>; nei005Tg/nei005Tg ZDB-PUB-201125-5; (decreased occurrence) sucla2<nei010/nei010> ZDB-PUB-201125-5
- mpv17 (mitochondrial inner membrane protein MPV17): (decreased occurrence) mpv17<a9/a9> ZDB-PUB-190306-3
- spast (spastin): (decreased magnitude) spast<ula1/ula1> ZDB-PUB-200422-174
- oma1 (OMA1 zinc metallopeptidase): (decreased process quality) AB + MO1-oma1 ZDB-PUB-150916-18
- opa1 (OPA1 mitochondrial dynamin like GTPase): (decreased occurrence) opa1<ucd16/ucd16> ZDB-PUB-250410-7
- trmu (tRNA 5-methylaminomethyl-2-thiouridylate methyltransferase): (disrupted) trmu<zf3047/zf3047> ZDB-PUB-180824-10
- taf5 (TAF5 RNA polymerase II, TATA box binding protein (TBP)-associated factor): (decreased rate) taf5<stl325/stl325> ZDB-PUB-231002-109

Further genes annotated to more specific terms (8):
cox7a1 gnas gtpbp3 mpi mto1 pink1 prkn sdhb

Phenotype: aerobic respiration
The enzymatic release of energy from inorganic and organic compounds (especially carbohydrates and fats) which requires oxygen as the terminal electron acceptor.
Identifier: GO:0009060
Parent terms: is a cellular respiration
Child terms with annotated genes: glycolytic process (4); tricarboxylic acid cycle (2); oxidative phosphorylation (9); aerobic electron transport chain (5)
